Organism: Caenorhabditis elegans
Source: WormBase phenotype annotations

Genes whose perturbation gives this phenotype (23):
- acy-1 (adenylate cyclase): (allele) WBPaper00038528
- cat-2 (Biopterin-dependent aromatic amino acid hydroxylase family profile domain-containing protein;Tyrosine 3-monooxygenase): (allele) WBPaper00036154
- dgk-1 (Diacylglycerol kinase): (allele) WBPaper00050964
- dyb-1 (Dystrobrevin-1): (allele) WBPaper00003549
- dyc-1 (Dystrophin-like protein 1): (allele) WBPaper00031344
- dys-1 (Dystrophin;Dystrophin-1): (allele) WBPaper00003549
- eat-16 (RGS domain-containing protein;Regulator of G-protein signaling 7): (allele) WBPaper00035489; (allele) WB:WBVar00249803
- egl-30 (Guanine nucleotide-binding protein subunit alpha): (allele) WBPaper00006314; (allele) WBPaper00037088
- goa-1 (Guanine nucleotide-binding protein G(o) subunit alpha): (allele) WBPaper00004721; (allele) WBPaper00062031; (allele) WB:WBVar00239182; 1 more
- gsa-1 (Guanine nucleotide-binding protein G(s) subunit alpha): (allele) WBPaper00038528; (allele) WBPaper00050964
- kin-2 (cAMP-dependent protein kinase regulatory subunit): (allele) WBPaper00038528; (allele) WBPaper00050964
- nfu-1 (NFU1 iron-sulfur cluster scaffold homolog, mitochondrial): (allele) WBPaper00064917
- ocrl-1 (Rho-GAP domain-containing protein): (allele) WBPaper00035489; (allele) WB:WBVar00249803
- rae-1 (mRNA export factor rae-1): (RNAi) WBPaper00004402
- rsbp-1 (Abi_C domain-containing protein): (allele) WBPaper00035489
- scc-2 (Nipped-B-like protein scc-2): (allele) WBPaper00036154
- ser-3 (G-protein coupled receptors family 1 profile domain-containing protein): (RNAi) WBPaper00028762
- ser-4 (G-protein coupled receptors family 1 profile domain-containing protein): (RNAi) WBPaper00028762
- spe-26 (Spermatocyte protein spe-26): (allele) WBPaper00066421
- ttr-32 (Transthyretin-like family protein): (RNAi) WBPaper00005487
- twk-7 (TWiK family of potassium channels protein 7): (allele) WBPaper00050964
- tyra-3 (G-protein coupled receptors family 1 profile domain-containing protein): (RNAi) WBPaper00028762
- vav-1 (Protein vav;Protein vav-1): (allele) WBPaper00046036

Phenotype: hyperactive
Worms move forward or backward with an increased rate of body bends per minute compared to control animals.
Identifier: WBPhenotype:0000642
Parent terms: is a activity level variant
